# T cell apoptotic process

Organism: Bos taurus
Source: Gene Ontology annotations
Aspect: biological process
Evidence codes: IEA electronic annotation

Any apoptotic process in a T cell, a type of lymphocyte whose defining characteristic is the expression of a T cell receptor complex.

Genes annotated directly (2):
- EBF4 (EBF family member 4): involved in, IEA
- RIPK1 (receptor interacting serine/threonine kinase 1): involved in, IEA

Further genes annotated to more specific terms (2):
FAS GLI3

Identifier: GO:0070231
Synonyms: programmed cell death of T cells by apoptosis; T lymphocyte apoptosis; T-cell apoptosis; T-lymphocyte apoptosis
Parent terms: is a lymphocyte apoptotic process
Child terms with annotated genes: activation-induced cell death of T cells (1); thymocyte apoptotic process (1)
